Organism: Homo sapiens
Source: Enrichr library HuBMAP ASCTplusB augmented 2022
Set type: marker genes of a cell type
Resource: https://hubmapconsortium.github.io/ccf-asct-reporter/

Genes (104):
SVEP1 HOXD8 TCIM CXCL6 COL4A1 SBNO2 NPY5R LMNTD2 COL4A2 SHANK3 CPXM2 TMTC1 TNS2 NR2F2 PPP1R12C EFEMP1 NES CCL21 AC255361.1 KCNJ8 CCM2L OSMR CNTFR NFIB IGF2
NKX2-3 AMOTL2 YAP1 NPY1R TLX1 EDNRA FIGN CNTN3 AGTR1 ACAP3 CDH5 S100A16 EGFR TJP1 APLNR COL3A1 FBXL7 LIFR GDPD2 TM4SF18 TBX3 CACNA2D1 NFASC IDUA PCDHB3
BGN PITPNM3 TAGLN GPIHBP1 SCARF2 PGR ISLR ADH1B VWF SLIT2 IL34 LMOD1 CNOT12 ADAMTS5 KIFC2 NTN4 MMRN2 MXRA5 COL17A1 TEK SFRP1 ID4 C1S COL18A1 ROBO4
ADGRF5 SPARCL1 ZNF358 FIBIN SOX17 TCF21 FHL5 SERPINA5 GJA5 SLC7A2 LAMB1 ADGRL4 TNC CALD1 MRGPRF COL12A1 AC004985.12 STAB2 GUCY1A2 COL14A1 ACKR1 TENM3 SRPX2 C7 HOXD3
TM4SF1 RNASE10 DVL1 SAP25

Gene list: Reticular Cell Of Splenic sinusoid - Spleen
